hsa-miR-3690
Homo sapiens, Harmonizome dataset TargetScan Predicted Nonconserved microRNA Targets

Link: http://www.targetscan.org/cgi-bin/targetscan/vert_70/targetscan.cgi?mirg=hsa-miR-3690
Set type: microRNA
Association: target gene-microRNA associations predicted using nonconserved miRNA seed sequences
Measurement: association by computational motif search

Genes (501):
TYMSOS, PXDC1, BOLA1, HOOK3, PRDM11, CSTF3, BEAN1, GTF2A2, WDR47, EXOC2, KCNIP1, ISCA2, JHY, SV2B, CTSF, MFSD12, SYNPO2, ZIC3, HMGA2, CHIC1, ADAMDEC1, BEST4, VN1R1, TRPM1, EOMES,
KCTD5, SYCE1, FOXQ1, PIK3R5, KCNH5, C4orf33, USP30, CYP2C18, SNHG28, TBC1D30, KIF2A, PRDM9, PRDM14, TNRC6C, PRELID2, KHDC3L, ZNF285, TTC1, PRY2, EXO5, UNG, ESAM, RNF5, PKDCC, ADGRE5,
DYNC1LI2, SH3TC2, PLEK, CNKSR1, ZSCAN23, ACSS2, WDR11, TSPAN3, SGK2, FMOD, PRY, KCNJ10, KLHDC7B, ASTN2, FUNDC2, CYP4A11, PRSS38, GPR68, DEF6, TAP2, FAM184B, HOXA4, PPM1L, IGF2BP1, CRACDL,
WDR27, CHD8, DIDO1, NUP210, C18orf63, MISP, IRAK3, FOXA3, CBX8, PLEKHG7, NPTX2, FOXP4, TEK, MAFF, CNOT1, OXLD1, NTSR1, TBC1D23, POMT2, OXER1, NKPD1, CERCAM, LPIN3, IGSF9B, NAAA,
CCDC80, ZNF639, ZER1, PDAP1, PEAK3, TRAM2, IRF6, KANSL3, SLC17A4, COL9A2, XYLB, NUMA1, SLC4A5, WDFY3, BAIAP2, VAMP1, TMEM132D, MTCL2, FBLIM1, SPARC, SPDYE6, RAB6A, STARD3, C1QTNF6, CBS,
LRRC75A, TMEM119, SERPINA4, OCIAD1, CYYR1, ZNF517, COMMD10, PCLAF, BYSL, CPN2, UQCC1, PPP1R1B, SLC4A1, AVPR1A, CD300C, FKBP10, TCF21, NR2F6, NUB1, TRABD, FCGR3B, GRM6, RANBP6, ATP11AUN, GINS4,
SPDYE1, JRK, XXYLT1, MOXD1, LHPP, SDCBP2, MPHOSPH8, WBP1L, DCC, GATC, CASR, DAB2IP, WNT7B, RANGAP1, TBC1D12, BRD4, CCDC69, PALM, SPDYE3, DNAAF9, STING1, KCNF1, PDYN, GARIN6, SLC25A13,
FHDC1, APMAP, NEK9, GEN1, ARRDC5, DUSP7, CCDC141, CAPN2, IMPA1, TMEM232, MLXIP, SNX20, HIVEP3, C1QTNF5, PALS2, R3HDM4, HMG20A, PIGS, MFRP, NPM1, SLC26A5, GPM6B, CYP4F2, MMP15, CCDC3,
RNASEH2B, FGR, LRRFIP1, AK2, KLHL18, STK11, GRIA4, KCNA6, DLX3, KYAT1, PAM, ZCCHC24, PCNX1, THBD, NOX3, HOXA1, EPG5, AGTPBP1, ZNF491, UPB1, KCNIP3, CLSTN1, HAS3, CYB5R1, IFNAR2,
HOXA7, FCHSD1, NEK4, GABRB1, LBX2, RHBDD1, APC2, RALGPS1, ZSWIM7, FBXO48, NRL, PSMD1, IFI6, COL9A3, DRC4, STRA6, AHCTF1, PDGFRA, TEX22, KCNK15, OR51E2, TCF3, TTR, SGMS2, TYR,
PIP4K2A, FOXN3, ARL1, INKA2, UBR1, TAGAP, HES5, KCNE1, CST9, ABCF2, RPGR, CD99L2, LTO1, NRF1, SPNS1, TGFBRAP1, STX1B, SLC47A2, CREBL2, WDR81, TYW2, TMEM105, IL17REL, ARHGAP44, PHC1,
ZNF770, RPL15, RGS12, PRDM7, ANKRD6, COLQ, LMTK2, CAB39, LOC391003, N4BP3, ANKRD23, MBOAT1, CCDC144A, CAPRIN2, AHCYL2, RALGPS2, TTF2, BLOC1S2, KCTD20, TRIM5, BTBD2, ALDH3A2, TREM1, TMEM203, SYNPO,
PLEKHG4B, WSCD2, PRAMEF19, SULT1E1, ERC1, GALNT6, NECAP2, DPY19L1, TMEM140, HJV, FAM234B, KDM4B, DOCK8-AS1, GLOD4, INHBC, TGFBI, NOX4, TRNAU1AP, TINF2, AIRIM, HTR3C, DYRK1A, ADIPOR1, TBC1D24, S1PR3,
CLDN10, FBXW11, ICE2, FKBP9, ZNF749, SEPTIN6, WWP2, CIAPIN1, PANK2, TOLLIP, ALKBH1, PIRT, HLTF, CREB1, RUFY3, GPR179, LIN54, SAMTOR, C3orf18, SNRNP40, CDKN1C, RNASE13, S100A7A, PLXNA4, GRK3,
MBP, BORCS5, CANT1, PLLP, NEU3, MFAP1, ABT1, VHL, OAS2, NAGA, RDX, GNB3, PATJ, PRRG1, CEACAM7, NDUFA11, CAVIN2, KIAA1614, LAMTOR5, SLC6A20, XRN1, RGS6, SSPN, SLC25A22, CTNS,
RPL28, CTNNA1, JPT2, RSPH4A, SERPIND1, KRT80, SLC15A1, SYNJ2BP, DDX52, ADCYAP1R1, CELSR1, APOOL, BNIP2, ZNF623, DENR, VPS13B, POU6F1, GPR156, BCAN, UGT2B15, COA8, LRRC8A, ZC3H6, FHAD1, CASP6,
FGFBP3, FAM76A, CD1D, ZNF705D, NCF2, UGT2B17, CFTR, CDC42BPG, LRATD1, ANKRD33B, DBNDD1, CASP7, PADI6, NRP1, ITGA11, MKNK2, SPRR2D, SPRR2F, NDRG3, FAM3B, SPRR2B, MDGA1, PML, SCNN1G, MT1H,
HOXC13, CCDC70, PCYT1B, PPP1R13L, SLC28A3, CCDC183, FRMPD4, GALNT10, ACADM, SLC1A4, SPRR2A, AKAP7, MIS12, CTDSP2, ATRN, NONO, MFN1, IFIT5, SOWAHA, RALGAPA1, RABEP1, THAP3, CIITA, ROGDI, DOCK5,
ENSA, MRPL19, KCNIP2, GADL1, IFIT2, AADACL3, SLC6A2, ENTPD1, CELF4, CLEC4G, RPP25L, CIMAP1D, GTF2H5, AFF3, C1orf226, SNX9, KLK3, TAS2R20, LMOD1, GABBR2, SEC14L2, MT1G, TMEM106A, DNER, CXCL13,
ORC3, KIRREL3, ZDHHC24, RASSF5, SPRR2E, OR7D2, SLAMF7, C1QTNF9, CPAMD8, SLC25A35, TAF1, CDC50A, GALM, DCN, NUMB, DLX1, RPS6KA2, GKAP1, MXRA7, RSL1D1, NMNAT2, FAM162A, SLC35E2A, HSPA5, CTPS2,
SMYD1
